Congenital hallux valgus
Homo sapiens, DisGeNET, all sources

UMLS: C0265656
Class: Congenital Abnormality

Score below 0.1, mostly text-mined (14):
VDR, SLC40A1, ACVR1, AMH, TSPO, CHRM3, CBLIF, GZMM, PCOS1, ROM1, TNF, TPSG1, DMRTA1, TMEM201
